GPI anchor binding
Homo sapiens, Harmonizome dataset GO Molecular Function Annotations 2023

Interacting selectively and non-covalently with any glycosylphosphatidylinositol anchor. GPI anchors serve to attach membrane proteins to the lipid bilayer of cell membranes. (Gene Ontology, GO_0034235)

Link: http://amigo.geneontology.org/amigo/term/GO:0034235
Set type: molecular function
Association: gene-molecular function associations from curated gene annotations
Measurement: association by literature curation

Genes (8):
- PIGK (phosphatidylinositol glycan anchor biosynthesis class K)
- GPAA1 (glycosylphosphatidylinositol anchor attachment 1)
- THY1 (Thy-1 cell surface antigen)
- DPEP1 (dipeptidase 1)
- CEACAM5 (CEA cell adhesion molecule 5)
- MPPE1 (metallophosphoesterase 1)
- TP53INP2 (tumor protein p53 inducible nuclear protein 2)
- FCGR3B (Fc gamma receptor IIIb)
